Protein export
Homo sapiens, miEAA, KEGG mature

microRNAs (508):
hsa-miR-548h-5p, hsa-miR-548j-5p, hsa-miR-3116, hsa-miR-93-3p, hsa-miR-182-5p, hsa-miR-4491, hsa-miR-324-5p, hsa-miR-1292-3p, hsa-miR-4528, hsa-miR-5688, hsa-miR-520e-3p, hsa-miR-526b-5p, hsa-miR-4794, hsa-miR-6499-3p, hsa-miR-6819-5p, hsa-miR-584-5p, hsa-miR-580-3p, hsa-miR-146a-5p, hsa-miR-6874-3p, hsa-miR-3161, hsa-miR-98-5p, hsa-miR-4422, hsa-miR-939-3p, hsa-miR-301b-3p, hsa-miR-527,
hsa-miR-129-5p, hsa-miR-195-5p, hsa-miR-7847-3p, hsa-miR-4524b-5p, hsa-miR-4539, hsa-miR-6757-3p, hsa-miR-548b-5p, hsa-miR-545-3p, hsa-miR-559, hsa-miR-1253, hsa-miR-5087, hsa-miR-423-5p, hsa-miR-103a-2-5p, hsa-miR-302c-3p, hsa-miR-518a-5p, hsa-miR-6735-5p, hsa-miR-4789-5p, hsa-miR-4642, hsa-miR-6765-3p, hsa-miR-106a-5p, hsa-miR-148b-5p, hsa-miR-548aj-3p, hsa-miR-6849-3p, hsa-miR-1324, hsa-miR-526b-3p,
hsa-miR-519d-3p, hsa-miR-4439, hsa-miR-4742-5p, hsa-miR-449a, hsa-miR-30b-5p, hsa-miR-5583-5p, hsa-miR-7852-3p, hsa-miR-522-3p, hsa-miR-455-3p, hsa-miR-451b, hsa-miR-6512-3p, hsa-miR-6760-5p, hsa-miR-766-3p, hsa-miR-483-3p, hsa-miR-100-5p, hsa-miR-20a-5p, hsa-miR-92b-3p, hsa-miR-3686, hsa-miR-6076, hsa-miR-5195-3p, hsa-miR-4495, hsa-miR-124-3p, hsa-miR-7977, hsa-miR-5698, hsa-miR-888-3p,
hsa-miR-16-5p, hsa-miR-4307, hsa-miR-199a-5p, hsa-miR-6885-5p, hsa-miR-6516-5p, hsa-miR-548as-5p, hsa-miR-34c-5p, hsa-miR-1307-3p, hsa-miR-3935, hsa-miR-548w, hsa-miR-6742-3p, hsa-miR-4294, hsa-miR-302a-3p, hsa-miR-30d-5p, hsa-miR-7113-3p, hsa-miR-656-3p, hsa-miR-367-3p, hsa-miR-373-3p, hsa-miR-3130-5p, hsa-miR-660-3p, hsa-miR-4433b-3p, hsa-miR-891b, hsa-miR-488-3p, hsa-miR-4662a-5p, hsa-miR-329-3p,
hsa-miR-339-5p, hsa-miR-4638-5p, hsa-miR-6880-5p, hsa-miR-484, hsa-miR-4475, hsa-miR-548aq-5p, hsa-miR-4421, hsa-miR-6892-5p, hsa-miR-6836-3p, hsa-miR-92a-3p, hsa-miR-3188, hsa-miR-603, hsa-miR-3194-3p, hsa-miR-4481, hsa-miR-548bb-5p, hsa-miR-18a-3p, hsa-miR-320b, hsa-miR-8060, hsa-miR-8485, hsa-miR-4768-5p, hsa-miR-4451, hsa-miR-6778-3p, hsa-miR-4647, hsa-miR-6831-5p, hsa-miR-6815-3p,
hsa-miR-4287, hsa-miR-409-3p, hsa-miR-4284, hsa-miR-4524a-5p, hsa-miR-3137, hsa-miR-140-5p, hsa-miR-577, hsa-miR-6792-3p, hsa-miR-3658, hsa-miR-4657, hsa-miR-6514-5p, hsa-miR-3197, hsa-miR-548ab, hsa-miR-1180-5p, hsa-miR-7155-3p, hsa-miR-548aq-3p, hsa-miR-891a-3p, hsa-miR-4712-5p, hsa-miR-20b-3p, hsa-miR-6515-5p, hsa-miR-664a-5p, hsa-miR-4645-3p, hsa-miR-145-5p, hsa-miR-6878-5p, hsa-miR-7107-5p,
hsa-miR-5584-3p, hsa-miR-196b-5p, hsa-miR-4482-5p, hsa-miR-6736-3p, hsa-miR-30c-5p, hsa-miR-5003-3p, hsa-miR-15b-5p, hsa-miR-6797-3p, hsa-miR-548j-3p, hsa-miR-3127-3p, hsa-miR-3689d, hsa-miR-196a-5p, hsa-miR-6508-5p, hsa-miR-363-3p, hsa-miR-5196-5p, hsa-miR-3120-3p, hsa-miR-4651, hsa-miR-33a-3p, hsa-miR-7851-3p, hsa-miR-4802-3p, hsa-miR-676-5p, hsa-miR-4493, hsa-miR-424-5p, hsa-miR-513b-3p, hsa-miR-5579-5p,
hsa-miR-7843-5p, hsa-miR-548am-5p, hsa-miR-7856-5p, hsa-miR-4743-3p, hsa-miR-6832-5p, hsa-miR-510-3p, hsa-miR-4316, hsa-miR-4758-5p, hsa-miR-597-5p, hsa-miR-4699-5p, hsa-miR-3121-3p, hsa-miR-4728-3p, hsa-miR-564, hsa-miR-6828-5p, hsa-miR-4766-5p, hsa-miR-548ar-5p, hsa-miR-6770-5p, hsa-miR-3651, hsa-miR-214-5p, hsa-miR-181a-2-3p, hsa-miR-1251-3p, hsa-miR-1233-5p, hsa-miR-6833-3p, hsa-miR-4757-5p, hsa-miR-3978,
hsa-miR-4729, hsa-miR-205-3p, hsa-miR-6715b-3p, hsa-miR-3614-5p, hsa-miR-3162-5p, hsa-miR-548a-5p, hsa-miR-502-5p, hsa-miR-4684-5p, hsa-miR-6832-3p, hsa-miR-6744-3p, hsa-miR-5011-5p, hsa-miR-5681a, hsa-miR-6887-5p, hsa-miR-497-3p, hsa-miR-190a-3p, hsa-miR-6515-3p, hsa-miR-2276-5p, hsa-miR-1227-3p, hsa-miR-877-3p, hsa-miR-6794-3p, hsa-miR-6809-3p, hsa-miR-6856-3p, hsa-miR-4436b-3p, hsa-miR-6879-5p, hsa-miR-6867-3p,
hsa-miR-17-5p, hsa-miR-6851-5p, hsa-miR-5572, hsa-miR-4635, hsa-miR-372-3p, hsa-miR-6818-3p, hsa-miR-6083, hsa-miR-4260, hsa-miR-2115-3p, hsa-miR-1260b, hsa-miR-194-3p, hsa-miR-6779-3p, hsa-miR-2053, hsa-miR-6732-3p, hsa-miR-3170, hsa-miR-548c-5p, hsa-miR-548an, hsa-miR-4694-3p, hsa-miR-646, hsa-miR-6792-5p, hsa-miR-5582-3p, hsa-let-7e-5p, hsa-miR-25-3p, hsa-miR-548c-3p, hsa-miR-548ad-5p,
hsa-miR-4732-5p, hsa-miR-363-5p, hsa-miR-7153-5p, hsa-miR-6501-3p, hsa-miR-548am-3p, hsa-miR-5680, hsa-miR-6765-5p, hsa-miR-106a-3p, hsa-miR-3168, hsa-miR-514b-5p, hsa-miR-3688-3p, hsa-miR-6895-3p, hsa-miR-423-3p, hsa-miR-5589-3p, hsa-miR-3941, hsa-miR-548x-3p, hsa-miR-513c-5p, hsa-miR-7158-3p, hsa-miR-330-3p, hsa-miR-3674, hsa-miR-6778-5p, hsa-miR-6124, hsa-miR-587, hsa-miR-3149, hsa-miR-374b-3p,
hsa-miR-6745, hsa-miR-421, hsa-miR-26b-5p, hsa-miR-548ae-5p, hsa-miR-4739, hsa-miR-548bb-3p, hsa-miR-30a-5p, hsa-miR-520a-3p, hsa-miR-922, hsa-miR-6730-5p, hsa-miR-4503, hsa-miR-589-5p, hsa-miR-6788-5p, hsa-miR-7114-3p, hsa-miR-6829-3p, hsa-miR-5571-3p, hsa-miR-379-5p, hsa-miR-6791-3p, hsa-miR-384, hsa-miR-770-5p, hsa-miR-362-3p, hsa-miR-671-5p, hsa-miR-1470, hsa-miR-514b-3p, hsa-miR-4469,
hsa-miR-3675-3p, hsa-miR-548as-3p, hsa-miR-93-5p, hsa-miR-4685-3p, hsa-miR-137-3p, hsa-miR-3133, hsa-miR-4639-3p, hsa-miR-299-5p, hsa-miR-4747-5p, hsa-miR-4724-5p, hsa-miR-548d-5p, hsa-miR-943, hsa-miR-1229-3p, hsa-miR-498-5p, hsa-miR-3714, hsa-miR-218-5p, hsa-miR-3529-5p, hsa-miR-548h-3p, hsa-miR-3668, hsa-miR-548ae-3p, hsa-miR-106b-5p, hsa-miR-650, hsa-miR-6069, hsa-miR-221-3p, hsa-miR-129-2-3p,
hsa-miR-4252, hsa-miR-6731-5p, hsa-miR-4778-3p, hsa-miR-548ac, hsa-miR-6783-3p, hsa-miR-133a-3p, hsa-miR-132-3p, hsa-miR-7110-5p, hsa-miR-1277-5p, hsa-miR-548ah-3p, hsa-miR-520b-3p, hsa-miR-4650-3p, hsa-miR-593-3p, hsa-miR-30c-2-3p, hsa-miR-18a-5p, hsa-miR-24-3p, hsa-miR-6845-3p, hsa-miR-4668-5p, hsa-miR-1238-5p, hsa-miR-3912-3p, hsa-miR-4691-5p, hsa-miR-3136-5p, hsa-miR-6514-3p, hsa-miR-4427, hsa-miR-4286,
hsa-miR-19a-3p, hsa-miR-6852-5p, hsa-miR-5699-3p, hsa-miR-3129-3p, hsa-miR-7109-5p, hsa-miR-6881-5p, hsa-miR-224-3p, hsa-miR-296-3p, hsa-miR-615-3p, hsa-miR-6516-3p, hsa-miR-665, hsa-miR-1228-3p, hsa-miR-3148, hsa-miR-6756-3p, hsa-miR-146a-3p, hsa-miR-1321, hsa-miR-146b-5p, hsa-miR-548k, hsa-miR-216a-3p, hsa-miR-548ap-5p, hsa-miR-3136-3p, hsa-miR-497-5p, hsa-miR-6873-3p, hsa-miR-548au-5p, hsa-miR-4632-5p,
hsa-miR-8067, hsa-miR-215-5p, hsa-miR-302d-3p, hsa-miR-1343-3p, hsa-miR-548i, hsa-miR-4649-5p, hsa-miR-6833-5p, hsa-miR-495-3p, hsa-miR-4443, hsa-miR-3166, hsa-miR-302e, hsa-miR-3910, hsa-miR-365a-3p, hsa-miR-10b-5p, hsa-miR-5693, hsa-miR-383-3p, hsa-miR-4745-5p, hsa-miR-6795-5p, hsa-miR-6720-5p, hsa-miR-8085, hsa-miR-514a-3p, hsa-miR-6086, hsa-miR-668-3p, hsa-miR-4704-5p, hsa-miR-520c-3p,
hsa-miR-4267, hsa-miR-6847-3p, hsa-miR-3140-5p, hsa-miR-548o-5p, hsa-miR-192-5p, hsa-miR-15a-5p, hsa-miR-6752-5p, hsa-miR-651-3p, hsa-miR-5093, hsa-miR-3924, hsa-miR-10a-5p, hsa-miR-512-3p, hsa-miR-548y, hsa-miR-3692-3p, hsa-miR-2278, hsa-miR-490-3p, hsa-miR-155-5p, hsa-miR-32-5p, hsa-miR-30c-1-3p, hsa-miR-5580-3p, hsa-miR-6802-3p, hsa-miR-548l, hsa-miR-4735-3p, hsa-miR-129-1-3p, hsa-miR-128-3p,
hsa-miR-6729-5p, hsa-miR-103b, hsa-miR-302b-3p, hsa-miR-186-5p, hsa-miR-4251, hsa-miR-6796-3p, hsa-miR-548av-5p, hsa-miR-506-3p, hsa-miR-4767, hsa-miR-3190-3p, hsa-miR-578, hsa-miR-3064-3p, hsa-miR-4773, hsa-miR-30e-5p, hsa-miR-548ak, hsa-miR-6500-3p, hsa-miR-2276-3p, hsa-miR-6855-5p, hsa-miR-1-3p, hsa-miR-4687-5p, hsa-miR-3189-3p, hsa-miR-5683, hsa-miR-7114-5p, hsa-miR-1976, hsa-miR-3927-3p,
hsa-miR-33b-5p, hsa-miR-520f-5p, hsa-miR-6722-5p, hsa-miR-4468, hsa-miR-4667-3p, hsa-miR-3612, hsa-miR-21-5p, hsa-miR-320a-3p, hsa-miR-627-3p, hsa-miR-450a-2-3p, hsa-miR-6838-5p, hsa-miR-520d-3p, hsa-miR-1304-3p, hsa-miR-2117, hsa-miR-4639-5p, hsa-miR-4426, hsa-miR-4753-3p, hsa-miR-18b-5p, hsa-miR-1234-3p, hsa-miR-410-3p, hsa-miR-5001-3p, hsa-let-7b-5p, hsa-miR-6890-3p, hsa-miR-4524b-3p, hsa-miR-193b-3p,
hsa-miR-335-5p, hsa-miR-6737-5p, hsa-miR-637, hsa-miR-548d-3p, hsa-miR-4662a-3p, hsa-miR-6842-5p, hsa-miR-3681-3p, hsa-miR-212-5p, hsa-miR-4318, hsa-miR-4793-3p, hsa-miR-4660, hsa-miR-503-5p, hsa-miR-8054, hsa-miR-328-5p, hsa-miR-19b-3p, hsa-miR-323b-3p, hsa-miR-6811-3p, hsa-miR-34a-5p, hsa-miR-7703, hsa-miR-548ay-5p, hsa-miR-6741-3p, hsa-miR-449b-5p, hsa-miR-4686, hsa-miR-4662b, hsa-miR-3180-5p,
hsa-miR-608, hsa-miR-20b-5p, hsa-miR-6812-5p, hsa-miR-548z, hsa-miR-203a-3p, hsa-miR-377-5p, hsa-miR-4756-5p, hsa-miR-4652-3p
